Disease: severe congenital neutropenia 8
Species: Danio rerio
Database: Alliance of Genome Resources disease annotations
Description: An autosomal dominant severe congenital neutropenia characterized by decreased neutrophils and onset of recurrent bacterial infections in early infancy that has material basis in heterozygous mutation in the SRP54 gene on chromosome 14q13.2.
Identifier: DOID:0112135
Synonyms: autosomal dominant severe congenital neutropenia 8 with or without pancreatic dysfunction and/or neurological abnormalities; SCN8; SDSL; severe congenital neutropenia 8, autosomal dominant, with or without pancreatic dysfunction and/or neurologic abnormalities; severe congenital neutropenia, autosomal dominant 8; Shwachman-Diamond syndrome-like
Parent terms: is a autosomal dominant severe congenital neutropenia
Evidence codes: IEA electronic annotation

Associated genes (1):
- srp54 (signal recognition particle 54): implicated via orthology, IEA based on SRP54 (Hsa), SRP54 (Sce)
